Phenotype: lipid transport
Species: Danio rerio
Database: ZFIN single-gene phenotypes, by affected structure or process
Description: The directed movement of lipids into, out of or within a cell, or between cells, by means of some agent such as a transporter or pore. Lipids are compounds soluble in an organic solvent but not, or sparingly, in an aqueous solvent.
Identifier: GO:0006869
Parent terms: is a transport; part of lipid localization
Child terms with annotated genes: sterol transport (2); intracellular lipid transport (2)
Aspect: biological process

Genes whose perturbation gives this phenotype (1):
- angptl3 (angiopoietin like 3): (disrupted) WT + MO1-angptl3 ZDB-PUB-140513-244

Further genes annotated to more specific terms (2):
abcd1, npc1
